Organism: Homo sapiens
Source: Enrichr library CellMarker Augmented 2021
Set type: marker genes of a cell type
Resource: http://biocc.hrbmu.edu.cn/CellMarker/

Genes (89):
- ABHD12B (abhydrolase domain containing 12B)
- ACBD7 (acyl-CoA binding domain containing 7)
- ACOXL (acyl-CoA oxidase like)
- APELA (apelin receptor early endogenous ligand)
- ARID3B (AT-rich interaction domain 3B)
- ATCAY (ATCAY kinesin light chain interacting caytaxin)
- ATXN3 (ataxin 3)
- CA14 (carbonic anhydrase 14)
- CALB1 (calbindin 1)
- CCDC172 (coiled-coil domain containing 172)
- CDX4 (caudal type homeobox 4)
- CER1 (cerberus 1, DAN family BMP antagonist)
- CHST6 (carbohydrate sulfotransferase 6)
- CLDN6 (claudin 6)
- COL9A1 (collagen type IX alpha 1 chain)
- CRIPTO (cripto, EGF-CFC family member)
- CRIPTO3 (cripto, EGF-CFC family member 3)
- CRYGEP (crystallin gamma E, pseudogene)
- DDX25 (DEAD-box helicase 25)
- DPPA2 (developmental pluripotency associated 2)
- DPPA3 (developmental pluripotency associated 3)
- DPPA4 (developmental pluripotency associated 4)
- DPPA5 (developmental pluripotency associated 5)
- DRAXIN (dorsal inhibitory axon guidance protein)
- ECEL1P1 (endothelin converting enzyme like 1 pseudogene 1)
- FGF13 (fibroblast growth factor 13)
- FGF4 (fibroblast growth factor 4)
- FLVCR1 (FLVCR choline and heme transporter 1)
- FOXH1 (forkhead box H1)
- FOXI3 (forkhead box I3)
- FUT4 (fucosyltransferase 4)
- GDF3 (growth differentiation factor 3)
- GLB1L3 (galactosidase beta 1 like 3)
- GRM4 (glutamate metabotropic receptor 4)
- HES3 (hes family bHLH transcription factor 3)
- HHLA1 (HHLA1 neighbor of OC90)
- HLA-DPB2 (major histocompatibility complex, class II, DP beta 2 (pseudogene))
- IGDCC3 (immunoglobulin superfamily DCC subclass member 3)
- JARID2 (jumonji and AT-rich interaction domain containing 2)
- KAT7 (lysine acetyltransferase 7)
- L1TD1 (LINE1 type transposase domain containing 1)
- LIN28A (lin-28 RNA binding posttranscriptional regulator A)
- LRRK1 (leucine rich repeat kinase 1)
- MAPKAPK5 (MAPK activated protein kinase 5)
- NANOG (Nanog homeobox)
- NANOGP1 (Nanog homeobox pseudogene 1)
- NANOGP8 (Nanog homeobox retrogene P8)
- NR6A1 (nuclear receptor subfamily 6 group A member 1)
- OR52A1 (olfactory receptor family 52 subfamily A member 1)
- ORC6 (origin recognition complex subunit 6)
- OTX2 (orthodenticle homeobox 2)
- PCDH11X (protocadherin 11 X-linked)
- POU2F1 (POU class 2 homeobox 1)
- POU5F1 (POU class 5 homeobox 1)
- PRDM14 (PR/SET domain 14)
- SALL3 (spalt like transcription factor 3)
- SALL4 (spalt like transcription factor 4)
- SCGB3A2 (secretoglobin family 3A member 2)
- SHISA9 (shisa family member 9)
- SLC7A3 (solute carrier family 7 member 3)
- SOX2 (SRY-box transcription factor 2)
- SPMIP5 (sperm microtubule inner protein 5)
- SYT6 (synaptotagmin 6)
- TERF1 (telomeric repeat binding factor 1)
- TMEM170A (transmembrane protein 170A)
- TRIM71 (tripartite motif containing 71)
- TRIML2 (tripartite motif family like 2)
- TSSC2 (tumor suppressing subtransferable candidate 2 (pseudogene))
- TUNAR (transmembrane neural differentiation associated intracellular calcium regulator)
- UCMA (upper zone of growth plate and cartilage matrix associated)
- USP49 (ubiquitin specific peptidase 49)
- UTF1 (undifferentiated embryonic cell transcription factor 1)
- VASH2 (vasohibin 2)
- VENTX (VENT homeobox)
- VRTN (vertebrae development associated)
- XKR5 (XK related 5)
- ZBTB8B (zinc finger and BTB domain containing 8B)
- ZFP42 (ZFP42 zinc finger protein)
- ZIC3 (Zic family zinc finger 3)
- ZNF121 (zinc finger protein 121)
- ZNF519 (zinc finger protein 519)
- ZNF589 (zinc finger protein 589)
- ZNF660 (zinc finger protein 660)
- ZNF738 (zinc finger protein 738)
- ZNF8 (zinc finger protein 8)
- ZNF826P (zinc finger protein 826, pseudogene)
- ZNF850 (zinc finger protein 850)
- ZNF90 (zinc finger protein 90)
- ZSCAN10 (zinc finger and SCAN domain containing 10)

Gene set: Pluripotent Stem cell:Ovarian Cortex
